Organism: Homo sapiens
Source: Enrichr library GWAS Catalog 2025
Set type: genes mapped to variants associated with a trait
Resource: https://www.ebi.ac.uk/gwas

Genes (29):
TMPRSS6, HBE1, MYB, MPP1, FADS1, IRF4, MNS1, VAT1L, HBB, CDSN, ZBTB12, TNFRSF13B, CCHCR1, CMIP, TEX9, PSORS1C2, HBS1L, HBD, HFE, PSORS1C1, MECOM, CFB, TBC1D16, SPI1, MUC21,
ACKR1, GALNT2, SLC31A1, HBG1

Set: HEMATOLOGY TRAITS
